Disease: Mesenteric Ischemia
Species: Rattus norvegicus
Database: Rat Genome Database disease ontology annotations
Description: Ischemic tissue injury produced by insufficient perfusion of intestinal tissue by the MESENTERIC CIRCULATION (i.e., CELIAC ARTERY; SUPERIOR MESENTERIC ARTERY; INFERERIOR MESENTERIC ARTERY; and MESENTERIC VEINS). It can progress from ISCHEMIA; EDEMA; and GANGRENE of the bowel wall to PERITONITIS and cardiovascular collapse.
Identifier: DOID:9004082
Synonyms: Acute Mesenteric Arterial Embolus; Acute Mesenteric Arterial Thrombosis; Mesenteric Ischemias; Mesenteric Vascular Insufficiencies; Mesenteric Vascular Insufficiency; Mesenteric Venous Thromboses
Parent terms: is a vascular disease; is a intestinal disease; is a Peritoneal Diseases
Evidence codes: ISO sequence orthology

Genes annotated directly (4):
- F5 (coagulation factor V): ISO from CTD PMID:24282370
- Gp1bb (glycoprotein Ib platelet subunit beta): ISO PMID:17095718
- Pf4 (platelet factor 4): ameliorates, ISO PMID:23568488
- F2 (coagulation factor II, thrombin): ISO from CTD PMID:24282370
